Organism: Sus scrofa
Source: Gene Ontology annotations
Aspect: biological process
Evidence codes: IEA electronic annotation

Genes annotated directly (1):
- PROM2 (prominin 2): involved in, IEA

Further genes annotated to more specific terms (150):
- ABL2 (ABL proto-oncogene 2, non-receptor tyrosine kinase)
- AKIRIN1 (akirin 1)
- ALKAL1 (ALK and LTK ligand 1)
- ALKAL2 (ALK and LTK ligand 2)
- ANKRD27 (ankyrin repeat domain 27)
- APOE (apolipoprotein E)
- ARAP1 (ArfGAP with RhoGAP domain, ankyrin repeat and PH domain 1)
- ARF6 (ADP ribosylation factor 6)
- ARHGAP35 (Rho GTPase activating protein 35)
- ARPC2 (actin related protein 2/3 complex subunit 2)
- ATOH7 (atonal bHLH transcription factor 7)
- ATP1B2 (ATPase Na+/K+ transporting subunit beta 2)
- AVIL (advillin)
- BMP7 (bone morphogenetic protein 7)
- BRK1 (BRICK1 subunit of SCAR/WAVE actin nucleating complex)
- C1H15orf62 (chromosome 1 C15orf62 homolog)
- CAPRIN1 (cell cycle associated protein 1)
- CAPRIN2 (caprin family member 2)
- CARMIL1 (capping protein regulator and myosin 1 linker 1)
- CBFA2T2 (CBFA2/RUNX1 partner transcriptional co-repressor 2)
- CCDC88A (coiled-coil domain containing 88A)
- CCP110 (centriolar coiled-coil protein 110)
- CDC42 (cell division cycle 42)
- CDC42EP1 (CDC42 effector protein 1)
- CDC42EP2 (CDC42 effector protein 2)
- CDC42EP3 (CDC42 effector protein 3)
- CDC42EP4 (CDC42 effector protein 4)
- CDC42EP5 (CDC42 effector protein 5)
- CDC50A (cell division cycle 50 P4-ATPase accessory subunit A)
- CDH2 (cadherin 2)
- CDKL3 (cyclin dependent kinase like 3)
- CEP120 (centrosomal protein 120)
- CEP135 (centrosomal protein 135)
- CHODL (chondrolectin)
- CNTF (ciliary neurotrophic factor)
- CROCC (ciliary rootlet coiled-coil, rootletin)
- CSF2 (colony stimulating factor 2)
- CUL3 (cullin 3)
- CUL7 (cullin 7)
- CUX2 (cut like homeobox 2)
- CYFIP1 (cytoplasmic FMR1 interacting protein 1)
- DAB2IP (DAB2 interacting protein)
- DOCK11 (dedicator of cytokinesis 11)
- DSCAM (DS cell adhesion molecule)
- EFNA5 (ephrin A5)
- EP300 (E1A binding protein p300)
- EPS8 (EGFR pathway substrate 8, signaling adaptor)
- EPS8L1 (EPS8 signaling adaptor L1)
- EPS8L2 (EPS8 signaling adaptor L2)
- F2RL1 (F2R like trypsin receptor 1)
- FBXW8 (F-box and WD repeat domain containing 8)
- FES (FES proto-oncogene, tyrosine kinase)
- FUT9 (fucosyltransferase 9)
- FUZ (fuzzy planar cell polarity protein)
- GOLGA4 (golgin A4)
- GPRASP3 (G protein-coupled receptor associated sorting protein family member 3)
- HAP1 (huntingtin associated protein 1)
- IFT20 (intraflagellar transport 20)
- IL5 (interleukin 5)
- INS (insulin)
- ISLR (immunoglobulin superfamily containing leucine rich repeat)
- ISLR2 (immunoglobulin superfamily containing leucine rich repeat 2)
- JUP (junction plakoglobin)
- KCTD10 (potassium channel tetramerization domain containing 10)
- MAP3K13 (mitogen-activated protein kinase kinase kinase 13)
- MAP6 (microtubule associated protein 6)
- MARK2 (microtubule affinity regulating kinase 2)
- MARK4 (microtubule affinity regulating kinase 4)
- MDK (midkine)
- ME3 (malic enzyme 3)
- METRN (meteorin, glial cell differentiation regulator)
- MIEN1 (migration and invasion enhancer 1)
- MNS1 (meiosis specific nuclear structural 1)
- MSTN (myostatin)
- MYO3B (myosin IIIB)
- NCKAP1 (NCK associated protein 1)
- NDNF (neuron derived neurotrophic factor)
- NEURL1 (neuralized E3 ubiquitin protein ligase 1)
- NRP1 (neuropilin 1)
- NTN1 (netrin 1)
- NTRK1 (neurotrophic receptor tyrosine kinase 1)
- NTRK2 (neurotrophic receptor tyrosine kinase 2)
- OBSL1 (obscurin like cytoskeletal adaptor 1)
- P2RX7 (purinergic receptor P2X 7)
- PACSIN1 (protein kinase C and casein kinase substrate in neurons 1)
- PAFAH1B1 (platelet activating factor acetylhydrolase 1b regulatory subunit 1)
- PALM (paralemmin)
- PIK3R1 (phosphoinositide-3-kinase regulatory subunit 1)
- PLA2G3 (phospholipase A2 group III)
- PLCE1 (phospholipase C epsilon 1)
- PLEK2 (pleckstrin 2)
- PLEKHM1 (pleckstrin homology and RUN domain containing M1)
- PLXNB1 (plexin B1)
- PLXNB2 (plexin B2)
- PLXNB3 (plexin B3)
- PLXNC1 (plexin C1)
- PLXND1 (plexin D1)
- POU4F2 (POU class 4 homeobox 2)
- PPP1R35 (protein phosphatase 1 regulatory subunit 35)
- PRKCI (protein kinase C iota)
- PTK2B (protein tyrosine kinase 2 beta)
- PTK6 (protein tyrosine kinase 6)
- PTK7 (protein tyrosine kinase 7 (inactive))
- PTN (pleiotrophin)
- RAB11FIP3 (RAB11 family interacting protein 3)
- RAB21 (RAB21, member RAS oncogene family)
- RABL3 (RAB, member of RAS oncogene family like 3)
- RAC2 (Rac family small GTPase 2)
- RALA (RAS like proto-oncogene A)
- RAP2A (RAP2A, member of RAS oncogene family)
- RAPGEF1 (Rap guanine nucleotide exchange factor 1)
- RAPGEF2 (Rap guanine nucleotide exchange factor 2)
- RAPGEF6 (Rap guanine nucleotide exchange factor 6)
- RBX1 (ring-box 1)
- RET (ret proto-oncogene)
- RETREG3 (reticulophagy regulator family member 3)
- RHOA (ras homolog family member A)
- ROBO1 (roundabout guidance receptor 1)
- SAXO1 (stabilizer of axonemal microtubules 1)
- SCARF1 (scavenger receptor class F member 1)
- SEMA4D (semaphorin 4D)
- SEMA7A (semaphorin 7A)
- SEPTIN7 (septin 7)
- SEPTIN9 (septin 9)
- SETX (senataxin)
- SHOX2 (SHOX homeobox 2)
- SLITRK1 (SLIT and NTRK like family member 1)
- SRC (SRC proto-oncogene, non-receptor tyrosine kinase)
- SS18L1 (SS18L1 subunit of BAF chromatin remodeling complex)
- STK26 (serine/threonine kinase 26)
- STMN2 (stathmin 2)
- STYXL1 (serine/threonine/tyrosine interacting like 1)
- TAPT1 (transmembrane anterior posterior transformation 1)
- TMEM216 (transmembrane protein 216)
- TNF (tumor necrosis factor)
- TNIK (TRAF2 and NCK interacting kinase)
- TNN (tenascin N)
- TOX (thymocyte selection associated high mobility group box)
- TSLIG3A (tRNA splicing ligase complex subunit 3A)
- TWF2 (twinfilin actin binding protein 2)
- VEGFA (vascular endothelial growth factor A)
- VIL1 (villin 1)
- VIM (vimentin)
- WASF2 (WASP family member 2)
- WNT1 (Wnt family member 1)
- WNT5A (Wnt family member 5A)
- WRAP73 (WD repeat containing, antisense to TP73)
- ZFYVE27 (zinc finger FYVE-type containing 27)
- ZMYND10 (zinc finger MYND-type containing 10)
- ZNF804A (zinc finger protein 804A)

GO term: positive regulation of cell projection organization
Any process that activates or increases the frequency, rate or extent of the process involved in the formation, arrangement of constituent parts, or disassembly of cell projections.
Identifier: GO:0031346
Synonyms: positive regulation of cell projection organisation; up regulation of cell projection organization; up-regulation of cell projection organization; upregulation of cell projection organization
Parent terms: is a regulation of cell projection organization; is a positive regulation of cellular component organization
Regulates: positively regulates cell projection organization
Child terms with annotated genes: positive regulation of neuron projection development (48); positive regulation of axonogenesis (28); positive regulation of dendrite morphogenesis (12); positive regulation of plasma membrane bounded cell projection assembly (69); positive regulation of neuron projection arborization (3); positive regulation of lamellipodium organization (17); positive regulation of dendritic spine maintenance (1)
